spermatoproteasome complex (GO:1990111)
Mus musculus, miEAA, GO Annotations indirect mature

microRNAs (5):
- mmu-miR-19b-3p
- mmu-miR-301b-3p
- mmu-miR-9-5p
- mmu-miR-15a-5p
- mmu-let-7b-5p
